Absent vestibular function
Homo sapiens, Human Phenotype Ontology gene annotations

Complete lack of functioning of the vestibular apparatus.

Identifier: HP:0008555
Parent terms: is a Vestibular hyporeflexia

Genes with this phenotype in their diseases (2):
- USH1C (USH1 protein network component harmonin): Usher syndrome type 1B (OMIM:276900)
- MYO7A (myosin VIIA): Usher syndrome type 1B (OMIM:276900)

Genes in whose patients this phenotype was looked for and not seen (2):
- WHRN (whirlin): autosomal recessive nonsyndromic hearing loss 31 (OMIM:607084, 0/4)
- ESRP1 (epithelial splicing regulatory protein 1): hearing loss, autosomal recessive 109 (OMIM:618013, 0/2)
